# cellular response to calcium ion

Organism: Candida dubliniensis CD36
Source: Gene Ontology annotations
Aspect: biological process
Evidence codes: IEA electronic annotation

Any process that results in a change in state or activity of a cell (in terms of movement, secretion, enzyme production, gene expression, etc.) as a result of a calcium ion stimulus.

Genes annotated directly (2):
- CMK2 (calmodulin-dependent protein kinase): acts upstream of or within, IEA
- CNA1: acts upstream of or within, IEA

Identifier: GO:0071277
Synonyms: cellular response to Ca2+ ion
Parent terms: is a response to calcium ion; is a cellular response to metal ion
